Organism: Homo sapiens
Source: Harmonizome dataset MW Enzyme Metabolite Associations
Set type: metabolite
Association: protein-metabolite associations from low-throughput or high-throughput metabolomics studies
Measurement: association by data aggregation

Genes (10):
TPH1, TH, AKR1B10, QDPR, PAH, DHFR, DHFR2, TDO2, AKR1B1, SPR

Gene set: Tetrahydrobiopterin
Link: https://www.kegg.jp/entry/C00272
